GO term: copper ion export
Species: Sus scrofa
Database: Gene Ontology annotations
Description: The directed movement of copper ions out of a cell or organelle.
Identifier: GO:0060003
Synonyms: copper export
Parent terms: is a copper ion transmembrane transport
Aspect: biological process
Evidence codes: IEA electronic annotation

Genes annotated directly (1):
- ATP7A (ATPase copper transporting alpha): involved in, IEA
